# GOBP_REGULATION_OF_AUTOPHAGY_OF_MITOCHONDRION

Organism: Homo sapiens
Source: MSigDB 2026.2.Hs, GO biological process

regulation of autophagy of mitochondrion

Members (51):
DNM1L, IRGM, CERS1, CDC37, FBXW7, TOMM7, USP36, FBXO7, HTRA2, CAMKK2, AMBRA1, USP30, STUB1, VPS13D, MUL1, CUL1, RBX1, CTTN, BNIP3, ATP13A2, GSK3A, PARK7, SLC25A4, PINK1, SLC25A5,
ATP5IF1, HK2, HDAC6, SREBF2, ADCY10, UBE2A, NOD2, BNIP3L, TSPO, SKP1, SREBF1, HUWE1, EIF2AK1, CSNK2A2, FKBP8, DELE1, VPS13C, PARL, HTT, HAX1, PRKN, PPTC7, TSC2, FBXL4, FZD5,
VDAC1

Exact source: GO:1903146
